# Kinome_638

Organism: Homo sapiens
Source: DSigDB
Evidence: kinase inhibitor profiling, Roche panel

Targets (2):
- CDK5 (cyclin dependent kinase 5): Ki 7.94328 nM
- CLK4 (CDC like kinase 4): Ki 3.16228 nM
